Organism: Canis lupus familiaris
Source: Gene Ontology annotations
Aspect: biological process
Evidence codes: IEA electronic annotation

Genes annotated directly (1):
- SEC16B (SEC16 homolog B, endoplasmic reticulum export factor): involved in, IEA

GO term: ER-dependent peroxisome organization
A process of peroxisome organization in which assembly or arrangement of constituent parts takes place in the endoplasmic reticulum.
Identifier: GO:0032581
Synonyms: endoplasmic reticulum-dependent peroxisome organization; ER-dependent peroxisome organisation
Parent terms: is a peroxisome organization
